# establishment or maintenance of polarity of embryonic epithelium

Organism: Caenorhabditis elegans
Source: Gene Ontology annotations
Aspect: biological process
Evidence codes: IBA biological aspect of ancestor

Any cellular process that results in the specification, formation or maintenance of anisotropic intracellular organization of epithelial cells in an embryo.

Genes annotated directly (1):
- magu-2 (MAGUK p55 subfamily member 5): involved in, IBA

Identifier: GO:0016332
Parent terms: is a establishment or maintenance of cell polarity; part of morphogenesis of embryonic epithelium
